spermatogenic failure 89
Rattus norvegicus, Alliance of Genome Resources disease annotations

A spermatogenic failure characterized by severely reduced progressive motility of sperm that has material basis in homozygous or compound heterozygous mutation in the AK9 gene on chromosome 6q21.

Identifier: DOID:0070588
Synonyms: SPGF89
Parent terms: is a autosomal recessive disease; is a spermatogenic failure
Evidence codes: IEA electronic annotation

Associated genes (1):
- Ak9 (adenylate kinase 9): implicated via orthology, IEA based on AK9 (Hsa)
